Organism: Homo sapiens
Source: miEAA, GO Annotations indirect mature

microRNAs (99):
hsa-miR-106a-5p hsa-miR-106b-5p hsa-miR-1197 hsa-miR-1228-3p hsa-miR-124-3p hsa-miR-1246 hsa-miR-1277-5p hsa-miR-129-5p hsa-miR-130a-3p hsa-miR-130b-3p hsa-miR-1468-3p hsa-miR-17-5p hsa-miR-190a-3p hsa-miR-192-5p hsa-miR-19a-3p hsa-miR-19b-3p hsa-miR-20a-5p hsa-miR-20b-5p hsa-miR-21-5p hsa-miR-301a-3p hsa-miR-301b-3p hsa-miR-302a-3p hsa-miR-302b-3p hsa-miR-302c-3p hsa-miR-302d-3p
hsa-miR-302e hsa-miR-3134 hsa-miR-3185 hsa-miR-331-3p hsa-miR-335-3p hsa-miR-339-5p hsa-miR-3529-5p hsa-miR-3666 hsa-miR-3672 hsa-miR-370-3p hsa-miR-3714 hsa-miR-372-3p hsa-miR-373-3p hsa-miR-379-5p hsa-miR-3912-5p hsa-miR-3924 hsa-miR-4295 hsa-miR-431-5p hsa-miR-4450 hsa-miR-4451 hsa-miR-4471 hsa-miR-4517 hsa-miR-4524a-3p hsa-miR-454-3p hsa-miR-4650-3p
hsa-miR-4668-3p hsa-miR-4775 hsa-miR-4803 hsa-miR-491-5p hsa-miR-5011-5p hsa-miR-512-3p hsa-miR-519a-3p hsa-miR-519b-3p hsa-miR-519c-3p hsa-miR-519d-3p hsa-miR-520a-3p hsa-miR-520b-3p hsa-miR-520c-3p hsa-miR-520d-3p hsa-miR-520e-3p hsa-miR-526b-3p hsa-miR-541-3p hsa-miR-548aj-5p hsa-miR-548aw hsa-miR-548c-3p hsa-miR-548f-5p hsa-miR-548g-5p hsa-miR-548x-5p hsa-miR-5691 hsa-miR-590-3p
hsa-miR-605-3p hsa-miR-605-5p hsa-miR-6134 hsa-miR-624-3p hsa-miR-626 hsa-miR-654-5p hsa-miR-656-3p hsa-miR-6748-3p hsa-miR-6757-3p hsa-miR-6769a-5p hsa-miR-6769b-5p hsa-miR-6773-3p hsa-miR-6801-3p hsa-miR-6805-3p hsa-miR-6810-3p hsa-miR-6857-5p hsa-miR-6864-3p hsa-miR-6876-3p hsa-miR-6893-3p hsa-miR-8055 hsa-miR-8059 hsa-miR-92a-2-5p hsa-miR-92a-3p hsa-miR-93-5p

microRNA set: negative regulation of epithelial cell proliferation involved in lung morphogenesis (GO:2000795)
